# UDP-N-acetylgalactosamine diphosphorylase activity

Organism: Xenopus tropicalis
Source: Gene Ontology annotations
Aspect: molecular function
Evidence codes: IEA electronic annotation

Catalysis of the reaction: UTP + N-acetyl-alpha-D-galactosamine 1-phosphate = diphosphate + UDP-N-acetyl-D-galactosamine.

Genes annotated directly (1):
- uap1 (UDP-N-acetylglucosamine pyrophosphorylase 1): enables, IEA

Identifier: GO:0052630
Synonyms: N-acetylgalactosamine 1-phosphate uridylyltransferase; N-acetylgalactosamine-1-phosphate uridyltransferase activity; UDP-acetylgalactosamine pyrophosphorylase activity; UDP-GalNAc pyrophosphorylase activity; UDP-N-acetylgalactosamine pyrophosphorylase activity; uridine diphosphate-N-acetylgalactosamine pyrophosphorylase activity
Parent terms: is a uridylyltransferase activity
